Organism: Homo sapiens
Source: Harmonizome dataset Pathway Commons Protein-Protein Interactions
Set type: interacting protein
Association: protein-protein associations from low-throughput or high-throughput protein-protein interaction data
Measurement: association by data aggregation

Genes (557):
AARS1, ABCC1, ABCD1, ACLY, ACOT8, ACTG1, ACTG2, ACTN1, ACTN2, ACTN3, ACTN4, ADCY1, ADCY10, ADCY2, ADCY3, ADCY4, ADCY5, ADCY6, ADCY7, ADCY8, ADCY9, ADK, ADORA1, ADRA2A, ADRA2C,
AFG3L2, AGPAT5, AHCY, AIMP1, AKT1, ALAD, ALDH18A1, ALDH1L2, ALDH2, ALDOC, AP1B1, AP2B1, AP3B1, APEH, APP, AR, ARHGAP4, ARHGEF2, ARHGEF7, ATAD1, ATAD3A, ATAD3C, ATG7, ATL3, ATP1A1,
ATP1A2, ATP1A3, ATP1A4, ATP2A1, ATP2A2, ATP2A3, ATP2B1, ATP2B2, ATP2B3, ATP2B4, ATP4A, ATP5F1B, ATP6V1A, ATP6V1B2, ATP6V1H, ATXN10, BABAM2, BAG3, BAG6, BASP1, BCAR1, BEGAIN, BLK, BSG, BUB3,
BZW2, CA4, CACNA1B, CALM1, CAMK2A, CAMK2D, CAND1, CANX, CAP1, CAPN2, CAPZA1, CARD9, CARS1, CAT, CCR5, CCT2, CCT3, CCT5, CCT6A, CCT7, CCT8, CD247, CD3D, CD3E, CD3G,
CD4, CD59, CDC37, CDC42, CHI3L1, CKAP4, CLGN, CLTC, CNOT10, CNOT11, CNOT3, CNP, CNTN1, COLGALT1, COPA, COPB1, COPB2, COPE, COPG1, COPG2, CORO7, COX5A, COX5B, COX6A1, COX6B1,
COX6C, CPSF6, CPT1A, CRHR1, CSDE1, CSE1L, CSNK1A1, CSTF3, CTPS1, CTPS2, CUL4A, CUL4B, CXCR3, CXCR4, CXCR5, CYC1, CYFIP1, CYFIP2, CYRIA, CYRIB, DARS1, DCTN2, DDB1, DDOST, DHCR24,
DHCR7, DHX15, DHX9, DIRAS2, DLST, DNAJA1, DNAJA2, DNAJC9, DNM1, DNM1L, DNM2, DNM3, DOCK2, DOCK8, DPYSL2, DYNC1I2, DYNC1LI2, EEF1D, EEF1G, EEF2, EFTUD2, EIF3B, EIF3D, EIF3F, EIF3H,
EIF4A1, EIF4A2, EIF4G1, EIF4G3, ELMO1, ELMO2, EPB41L3, ERGIC3, ERLIN1, ERLIN2, ESYT1, ESYT2, EXOC5, FAF2, FAR1, FASN, FBN2, FDFT1, FFAR2, FFAR3, FGR, FKBP1A, FKBP8, FYN, GABBR1,
GALK1, GARS1, GART, GCN1, GFAP, GFPT1, GFPT2, GLI1, GMPS, GNA11, GNA12, GNA13, GNAI1, GNAI2, GNAI3, GNAL, GNAQ, GNAS, GNAT3, GNAZ, GNB1, GNB2, GNB4, GPM6A, GPSM1,
GPSM2, GRK2, GRK3, GRK4, GRK5, GRK6, GRK7, GRM6, HADHA, HADHB, HARS1, HAT1, HAUS1, HAUS2, HAUS3, HAUS4, HAUS5, HAUS6, HAUS7, HAUS8, HCK, HEATR3, HLA-DRA, HLA-DRB1, HNRNPD,
HNRNPH1, HNRNPM, HNRNPR, HRAS, HRH4, HSP90AA1, HSP90AA2P, HSP90AA4P, HSP90AB1, HSP90AB2P, HSP90AB4P, HSP90B1, HSPA9, HSPD1, HTT, IARS1, IDH1, IDH2, IKBIP, IKBKB, IKBKG, ILKAP, IMMT, IMPDH2, IPO5,
IPO7, IPO8, IPO9, ITGB2, ITPR1, ITPR2, ITPR3, KARS1, KCNJ3, KCNJ5, KCNJ6, KCNJ9, KCTD12, KHSRP, KIF5A, KIF5B, KIF5C, KLC1, KLHL3, KPNB1, KTN1, LANCL1, LARS1, LCK, LCP1,
LMAN2, LPAR1, LPCAT1, LPCAT2, LRPPRC, LRRC8C, LRRFIP2, LYN, M6PR, MAPK1, MAPK14, MAPK3, MAPK8, MARS1, MCM2, MCM4, MCM6, MOGS, MSH2, MTA2, MYH9, MYO1E, MYO1F, NCAPG, NCKAP1L,
NCSTN, NDUFA13, NDUFA9, NDUFB10, NDUFB9, NDUFS1, NDUFS3, NDUFS5, NDUFV1, NEDD1, NEGR1, NEK9, NFATC2, NFATC3, NGB, NIBAN1, NOMO1, NONO, NOS3, NPTN, NRDC, NRF1, NSF, NTM, NUCB1,
NUCLEOLIN, OGDH, OGDHL, OLA1, OPCML, OPLAH, OPRD1, OPRM1, OTULINL, PABPC1, PABPC3, PABPC4, PAICS, PCBP1, PCBP2, PCM1, PDCD6IP, PDE6G, PDE6H, PDHA1, PDHB, PDIA6, PF4, PFKL, PFKP,
PHGDH, PLAA, PLCG1, PLIN3, PLK1, PLOD1, PLP1, PLS1, PLS3, POLD1, PPA2, PPP1CA, PPP1CB, PPP1CC, PPP2CB, PPP2R2A, PPP3CB, PPT1, PRKACA, PRKACB, PRKAG1, PRKCA, PRKCB, PRKCD, PRKCG,
PRKDC, PRMT1, PRMT5, PRNP, PRR4, PSMC3, PSMC4, PSMC5, PSMC6, PSMD1, PSMD11, PSMD12, PSMD13, PSMD14, PSMD2, PSMD3, PSMD6, PSMD7, PTK2, PTK2B, PTPN11, PTPRU, PXN, QARS, RAC1,
RARS1, RASGRP2, RBBP4, RCN1, RGS1, RGS10, RGS11, RGS12, RGS13, RGS14, RGS16, RGS17, RGS18, RGS19, RGS2, RGS20, RGS3, RGS4, RGS5, RGS6, RGS7, RGS8, RGS9, RHOA, RHOB,
RHOC, RIC8A, RNH1, RNPEP, RPLP0, RPS6KA1, RPS6KA2, RPS6KA3, RRM1, S1PR5, SART3, SCAMP3, SCCPDH, SCFD2, SCN8A, SCYL1, SDHA, SEC23B, SEC63, SEPTIN7, SERPINB8, SERPINH1, SF3A1, SFXN3, SH3BP1,
SIRPA, SLC1A5, SLC25A12, SLC25A13, SLC25A24, SLC3A2, SLC6A1, SLC7A5, SMARCB1, SMO, SNAP23, SNAP25, SNAP29, SPHK1, SQOR, SRC, SRPRA, STAT3, STX11, STX19, STX1A, STX1B, STX3, STXBP1, STXBP2,
SUN2, SURF4, SYNCRIP, SYP, SYT2, TACC2, TARS1, TECR, THY1, TIMM50, TMPO, TNPO1, TNPO2, TPM1, TPP1, TRAP1, TRIM28, TRIP13, TSHR, TUBAL3, TUBB1, TUBB3, TUBB4A, TUBB8, TUFM,
UBA1, UBA7, UBC, UBE3C, UQCRC1, UQCRC2, UQCRH, USP15, VAMP1, VAMP2, VAMP3, VAMP8, VARS1, VCP, VDAC1, VDAC2, VDAC3, VPS35, VTI1A, WASHC5, WDR77, XPO1, XPO4, XPO7, XPOT,
XRCC4, XRCC5, XRCC6, YES1, YWHAG, ZMPSTE24, ZWILCH

Set: GNAO1
guanine nucleotide binding protein (G protein), alpha activating activity polypeptide O.  (NCBI Entrez Gene Database, 2775)
Link: http://www.ncbi.nlm.nih.gov/gene/2775
